CGGBP1 (CGG triplet repeat binding protein 1)
Homo sapiens, ChEA3, ARCHS4 co-expression library

Content: the 300 genes whose expression follows the factor's most closely across public RNA-seq samples

Co-expressed genes (300):
TP53INP1, PIK3AP1, NEK7, TPT1, ACTR2, MTPN, MBNL1, WIPF1, RYBP, DCK, CD164, PCGF5, MAX, TMEM123, CMPK1, FLI1, NCOA4, RGS18, CAVIN2, PRKAR2B, IKZF1, GRAP2, LIMS1, EIF3E, RGS10,
HACD4, CXCR2P1, MAP3K7CL, NT5C3A, ANGPT1, SH3BGRL, DAPP1, RPS3A, UBP1, EEF1G, TUBB1, DDX11L9, RNF11, MMD, KIF2A, DDX11L2, DDX11L10, RPL9P8, SIAH2, H2AC6, CARD8, TREML1, LY6G6F, CERKL, RUFY1,
NUDT21, NUS1, LBR, XK, MFAP3L, CLEC1B, SELP, CABP5, CCNY, WDR82, SH3BGRL2, UHMK1, BMI1, ETS1, EEF1A1, PPBPP2, PIP4P2, ZNF185, PTGS1, RPS4X, SKAP2, PTCRA, SNAP23, ITGA4, AQP10,
EIF3L, KCTD20, NAP1L1, NT5M, ACRBP, DDX17, GP1BA, ALOX12, SCGB1C2, XPO1, PCNP, SLFN14, NAT8B, LDLRAP1, KIF28P, ATP11B, CCNG1, RAP1B, GP9, ADD3, RAB27B, ANO6, CFAP161, DDX11L1, GNAQ,
TIA1, RSU1, ELOVL7, LGALS12, TMEM140, MDFIC, FGFR1OP2, CMTM5, TCEA1, SNRK, RFX7, TRAM1, PAK2, PPP4R3B, ENKUR, TUBA8, CCND3, MLH3, PPBP, TNFSF4, ZNF24, GIMAP6, PF4V1, RPS6, PPP1CC,
ELK3, CAB39, RPA1, RAG2, ROMO1, CDKN1B, TSPAN33, ZNF367, PTAR1, ZC3H11A, DIMT1, F13A1, NCK2, FRMD3, APPL1, SPCS3, RASA3, FBXL3, SERBP1, SCGB1C1, RPL4, CBX3, PUM2, TMPO, ITGB3,
PTP4A2P2, PTBP3, KRTAP5-14P, NMTRS-TGA3-1, IGHD1-1, IGHD1-14, IGHD1-20, IGHD1-26, IGHD1-7, IGHD1OR15-1A, IGHD1OR15-1B, IGHD2-21, IGHD4-11, IGHD4-17, IGHD4-23, IGHD4-4, IGHD4OR15-4A, IGHD4OR15-4B, IGHD5-12, IGHD5-18, IGHD5-24, IGHD5-5, IGHD5OR15-5A, IGHD5OR15-5B, IGHD6-13,
IGHD6-19, IGHD6-25, IGHD6-6, IGHD7-27, IGHVIII-22-2, TRBD1, TRDD1, TRDD2, TRDD3, TRIM60P10Y, ELOCP4, STK26, IGHD3OR15-3A, IGHD3OR15-3B, PPP4R2, SEPTIN6, ELK4, EMB, LNPEP, ELOCP13, FERMT3, YWHAEP2, PTPN18, GPR55, MTND3P3,
RBL2, TSPY21P, RAB37, ELF1, SUZ12, SMIM5, TRIP12, GSTA6P, STT3B, SNTB1, RRM2P3, SPX, CREBZF, IGHD2OR15-2A, IGHD2OR15-2B, TAL1, TSPY16P, EIF4B, GNG11, ZBTB34, PRKACB, PTPN12, CNST, GUCY1B1, WDR26,
DDX3X, SP1, RBM12, MYB, BEND2, GFI1B, PRKAR1A, SNN, HNRNPK, LEPROT, GABPA, SCYL2, PF4, MAPK14, ELOCP9, OSBPL8, PCMTD1, ACAP2, GNA13, KLF13, ITGA2B, CDY8P, DYRK1A, SACM1L, LEF1,
TLN1, TBC1D15, CTCF, MTND3P20, LBH, WHAMMP2, TM9SF3, PRUNE1, RASGRP2, GP6, ZDHHC20, ISY1-RAB43, VEZF1, G3BP2, SHOC2, STX7, CREBRF, EIF4G2, TENT2, RC3H2, MSN, SLC40A1, ZFAND1, TOP2B, GGTA1P,
PBXIP1, SP3, MOB1A, ZNF654, NAA50, BMP6, PDE7A, NDUFA13, USP1, STAP2, ZNRF2, BANK1, NDUFS5, ST13, WRNIP1, DDX11L16, NRIP1, AGBL5, LTBR, GIMAP2, COX6A1, PHPT1, DENND11, IGKV2D-36, VAMP7
